Organism: Homo sapiens
Source: Enrichr library Rummagene signatures
Set type: gene sets mined from supplementary tables of open-access papers
Resource: https://rummagene.com/

Labelled up (70):
AAMP ABLIM1 ACO1 AGR2 ARF4 ATP6V1F BCAS1 CCDC6 CHGA CLUH CNDP2 COPB2 CRYBG1 CSNK2B CYB5A CYBRD1 DDX23 DOCK7 EDF1 ELMO3 ESRP1 ETHE1 GALNT7 GFUS GMDS
GOLM1 GPX1 HAAO IGFBP4 IQGAP2 IQGAP3 ITLN1 ITLN2 JPT2 KRTCAP3 LIMA1 LPCAT4 MARCKSL1 MCU MRPL48 MRPL55 MRPS18B MYH13 MYO1D NDUFB6 PDLIM1 PDXDC1 PDXDC2P PIK3C2B PNN
PPP3CA PRCP PRPF31 PRRC1 PSMG1 RBBP4 RPA1 RPA2 RPS27L RPS6KA1 SERPINB6 SIGIRR SNAP23 SNRNP40 SPCS1 SYTL1 TAX1BP3 TFF1 TJP1 UBTF

Gene list: PMC10114614-Table3.XLSX-Sheet1-MC AC Up
Study: PMC10114614
